maintenance of germ plasm mRNA location
Drosophila melanogaster, Gene Ontology annotations

The process of maintaining mRNA in a specific location in the germ plasm.

Identifier: GO:0046594
Synonyms: maintenance of germ plasm mRNA localization
Parent terms: is a maintenance of RNA location; is a maintenance of location in cell; part of germ plasm mRNA localization
Aspect: biological process
Evidence codes: TAS traceable author statement

Genes annotated directly (2):
- aub (aubergine): involved in, TAS PMID:11700288
- mago (mago nashi): involved in, TAS PMID:12441250
